2-Methoxy-3,17beta-dihydroxyestra-1,3,5(10)-triene
Homo sapiens, DSigDB

Evidence: PubChem bioassay activity

Targets (3):
- CYP1A2 (cytochrome P450 family 1 subfamily A member 2)
- TDP1 (tyrosyl-DNA phosphodiesterase 1): Potency 1.8837 uM; Potency 2.3715 uM
- STK33 (serine/threonine kinase 33)
